Organism: Homo sapiens
Source: Harmonizome dataset HMDB Metabolites of Enzymes
Set type: metabolite
Association: protein-metabolite associations by manual literature curation
Measurement: association by literature curation

Genes (34):
APOA1, APOA4, APOA5, APOB, APOC3, APOE, CD36, CEL, CES1, CETP, CPT1A, CPT1B, CPT2, DGAT1, DGAT2, LIPA, LIPC, LIPE, LIPF, LIPG, LPL, MGLL, MOGAT1, MOGAT2, MOGAT3,
MTTP, P4HB, PLB1, PNLIP, PNLIPRP1, PNLIPRP2, PNPLA3, PNPLA4, SLC27A1

Gene set: TG(20:3n6/18:2(9Z,12Z)/22:5(4Z,7Z,10Z,13Z,16Z))
Link: http://www.hmdb.ca/metabolites/HMDB53837
